Transcription factor: cebp-1 (CCAAT/enhancer-binding protein homolog 1)
Species: Caenorhabditis elegans
Database: TFLink, small- and large-scale evidence

Targets (664):
unc-115, obr-1, algn-14, hrpu-2, rsd-3, pabp-2, mage-1, egl-13, eel-1, cox-14, srh-2, seip-1, rrf-2, tsp-14, irg-2, unc-2, rpl-5, btbd-10, rpl-10L, uvs-1, dvc-1, drr-2, hmr-1, rps-10, bath-42,
wdr-48, haf-3, atf-6, ketn-1, mask-1, slo-2, dnj-25, madf-9, comt-3, nhr-3, tba-2, nhr-255, cpna-3, zip-2, lgg-1, mcm-6, pelo-1, hpo-34, mrpl-35, nlp-60, zyg-9, rsr-1, abhd-5.2, srw-85, fat-1,
tag-342, nhr-58, alx-1, spc-1, mpz-5, fbxa-27, nurf-1, pri-2, grh-1, ints-4, ints-11, oac-57, ints-5, pdi-3, kvs-3, rpb-8, ari-1.4, mrpl-12, srh-247, fbxc-50, tos-1, fnta-1, ints-1, oxa-1, spds-1,
tbca-1, rpn-7, sre-23, skr-18, dagl-2, hmg-1.1, sor-3, pqn-42, dnc-4, rsp-8, ash-2, paqr-1, saps-1, tbb-1, ears-2, ret-1, ubxn-3, mrpl-23, pde-6, ceh-60, istr-1, alg-1, isy-1, uaf-2, srh-89,
srz-85, fbxc-54, ubxn-2, vab-10, sol, acl-14, pinn-4, ccar-1, plin-1, srsx-3, fbxb-87, zip-1, nuo-6, cdk-11.2, tmed-4, cct-6, fbxc-19, nhr-183, siah-1, atad-3, ubc-23, mics-1, srw-59, aap-1, lgg-2,
sup-1, num-1, fbxa-210, rskd-1, sco-1, nhl-3, fbxc-58, ppk-3, pqn-87, hsp-43, pas-3, erfa-3, daf-16, test-1, chd-7, dhc-1, lrk-1, ncl-1, tns-1, otub-2, ral-1, rab-14, selt-1.1, iff-2, meg-2,
gtf-2E2, npp-6, sptl-2, dhs-8, cel-1, nekl-1, cdr-2, crim-1, smc-5, lsm-7, imb-3, scc-3, nhr-56, ugt-51, daf-10, nmtn-1, knl-2, nas-10, erh-1, rnf-1, nft-1, gmeb-1, tbc-14, wwp-1, fbxa-79,
anmt-1, crh-1, mars-1, sld-2, mvb-12, cdc-48.1, unc-94, cpsf-3, clsp-1, sdha-1, cye-1, sax-2, rab-11.1, rab-8, cnb-1, lin-46, stn-2, cri-3, eef-2, tir-1, pgp-6, eps-8, tsp-21, aly-2, dgat-2,
tag-77, dpy-23, cgp-1, acly-1, sms-5, rocf-1, mel-26, nspc-17, mog-1, coa-7, immp-1, gap-2, smu-1, nhr-117, ire-1, pqn-80, hpk-1, clec-150, unc-116, sqst-1, atfs-1, oac-37, ugt-20, umps-1, cyp-33C6,
ddi-1, ttc-7, fsn-1, let-526, ptl-1, rme-1, tac-1, vps-50, nhr-131, tppp-1, nhr-112, spd-5, rpl-9, inx-11, pck-2, tli-1, tasp-1, aars-2, set-5, rib-2, egg-3, rpl-38, oga-1, hda-6, ima-1,
cebp-1, epg-9, mak-2, nra-2, allo-1, unc-96, exos-4.1, cdr-4, srh-166, gob-1, fbxa-50, usp-14, rpt-3, xpa-1, prp-8, cas-1, mdt-19, ima-2, nuo-5, fbxa-60, mel-46, agt-2, utx-1, mob-3, eif-3.I,
ceh-38, zfp-3, sec-16A.2, figl-1, arrd-19, syf-2, vha-17, trap-2, rpl-3, lpd-7, daf-8, rde-4, nmat-2, eif-2Bepsilon, cyp-43A1, sra-13, srpa-68, mrps-28, oac-7, hgap-2, srh-16, fhod-1, epg-7, cids-2, ima-3,
smg-2, nkat-3, bre-4, cul-3, twk-5, rps-15, inf-1, glp-4, rab-5, snf-10, pqn-21, iars-1, dpy-27, hgrs-1, daf-15, srr-10, ulp-4, cdk-9, epg-4, mif-4, math-33, slc-25A37, nhr-50, sek-3, dnc-1,
cogc-2, abcf-1, lis-1, abcf-3, smr-1, clec-107, rbc-2, did-2, cyp-33C8, nrde-2, nmy-2, lst-4, pak-2, uggt-1, sqd-1, scc-2, adss-1, rpl-35, drap-1, clec-196, spe-48, lin-53, cox-5B, irld-6, zak-1,
ins-39, gad-2, xbp-1, gbf-1, ugt-19, cpt-2, pat-3, vps-4, itsn-1, lsy-13, cest-32, alh-9, tads-1, rps-26, tmd-2, tag-65, etr-1, ccz-1, col-96, sri-5, Y74C10AM.1, srp-2, rars-1, rmd-1, klp-18,
efhd-1, ucr-2.2, agef-1, let-92, clp-7, srd-32, cey-4, lec-12, bcl-11, rpl-7, mys-1, nop-1, alg-2, nhr-154, spt-16, rsef-1, sgt-1, apb-1, spp-18, nhr-57, chmp-7, mans-3, maa-1, xpo-1, ugtp-1,
malt-1, ess-2, tbb-6, rpl-24, ftt-2, eif-3.G, letm-1, rbg-1, lin-23, mrs-2, rsl-24D1, enu-3.1, pges-2, eef-1A.1, spcs-3, enpl-1, C51G7.1, glrx-3, let-607, asb-2, snrp-40.1, svh-2, unc-23, ubq-1, mgl-3,
lev-9, skr-16, mrp-2, rab-11.2, ikke-1, glrx-10, ztf-26, daf-12, gst-38, arp-1, aex-4, mekk-3, mec-12, plrg-1, clec-60, clec-195, cdka-1, seu-1, sec-3, czw-1, plp-2, skn-1, srg-45, hxk-1, set-4,
srd-67, cyp-33C7, pap-1, myrf-2, atf-4, sre-15, xtr-2, hst-2, lbp-9, phb-1, rad-51, abtm-1, ttr-54, cpf-2, act-3, mtm-3, unc-14, frm-10, uba-1, haf-7, ani-1, ile-2, sym-4, ddp-1, mocs-1,
tmed-12, nhx-5, lpd-9, ftn-2, snb-1, set-21, har-1, glrx-5, pho-9, ari-1.3, srp-6, rop-1, trp-4, fli-1, algn-5, eif-3.B, cup-14, tiar-2, par-1, icd-1, clp-9, phip-1, rad-54.L2, knl-3, rbc-1,
rbx-1, ceh-100, zip-9, eif-3.J, vha-8, hxk-2, eif-2Bbeta, aak-2, fbxa-3, rpl-7A, zfp-1, cutl-13, crn-4, pals-24, riok-1, ztf-13, vhp-1, apm-1, nono-1, dus-2, mdt-6, larp-5, vnut-1, piga-1, rin-1,
clic-1, ugt-62, vps-60, rpb-12, sta-1, xbx-6, fbxa-37, his-3, set-16, tmem-107, idhb-1, arrd-26, pcn-1, pde-12, mrps-7, wht-3, npp-14, ucr-2.1, eif-2gamma, crn-1, sto-4, fbxa-43, sdz-11, npp-9, tbb-2,
srw-69, chat-1, ifg-1, zyg-8, lido-15, myrf-1, reps-1, sucl-1, ooc-3, sec-24.1, ippk-1, tank-1, ipla-3, fer-1, ltd-1, haf-6, fic-1, col-38, hsp-16.1, tub-2, fbxa-63, dli-1, pdi-6, cnp-3, dld-1,
ppm-1.G, aqp-9, hat-1, tofu-5, dolk-1, vps-28, mbk-1, atgl-1, dsh-2, fbxa-98, str-12, imp-2, ceh-19, mppb-1, hmg-1.2, zip-5, klp-7, dnsn-1, ND1, hpr-17, tin-9.2, mrck-1, ubql-1, pqn-71, rpl-22,
ipla-6, act-1, disl-2, rpc-1, rsks-1, adm-2, vha-12, atx-2, baf-1, mom-1, his-72, rpl-11.2, sma-2, cpb-3, lin-28, btb-14, ify-1, ogt-1, gldc-1, usp-50, rnf-121, fbxa-2, sup-36, coq-3, spg-7,
ulp-3, smc-6, rad-50, bmy-1, sec-15, vps-2, rme-4, pac-1, mcd-1, ergi-3, sma-5, pigm-1, vps-32.1, syp-3, fbxa-90, lsy-2, ntl-11, cyp-25A3, pcp-1, dnj-16, rfip-1, crb-3, chil-24, plc-2, vpat-1,
tba-1, fah-1, sid-5, hst-3.1, fbxa-153, apd-3, fbxb-58, arrd-7, sups-1, fbxa-26, fbxa-150, ain-1, lgl-1, nipi-3
